Gene-disease associations from all sources, text mining included, DisGeNET
Organism: Homo sapiens

Impaired body position sense: TWNK
Impaired clot retraction: ITGA2B, ITGB3
Impaired collagen-induced platelet aggregation: NBEAL2, CISD2
Impaired continence: ALDH18A1, ACSF3
Impaired cortisol response to insulin stimulation test: MC2R, STAR, TXNRD2, NNT, MRAP
Impaired distal tactile sensation: HARS1, MPV17, SETX, DCAF8, KLHL9
Impaired epinephrine-induced platelet aggregation: PLAU
Impaired feeding ability: WNT2B
Impaired gluconeogenesis: PCK1, PCK2, SLC22A5
Impaired glucose tolerance in obese: TCF7L2
Impaired glucose tolerance in pregnancy: SOCS3, KISS1R
Impaired growth-hormone response to insulin stimulation test: GH1
Impaired lymphocyte transformation with phytohemagglutinin: JAK3, MYD88, RMRP, KLHDC8B
Impaired memory B cell generation: CD40, CD40LG, IKBKG
Impaired myocardial contractility: CSRP3, ABCC9
Impaired neutrophil bactericidal activity: CEBPE, GPI
Impaired neutrophil chemotaxis: PMM2
Impaired ocular abduction: MAFB, SALL4, MYMK
Impaired ocular adduction: MAFB, SALL4
Impaired oral bolus formation: NGLY1
Impaired oxygen delivery: ACE
Impaired psychomotor development: SLC16A2
Impaired pursuit initiation and maintenance: TBP, DARS2
Impaired reabsorption of chloride: CLCNKB
Impaired renal concentrating ability: FAM20A, CEP290
Impaired renal uric acid clearance: MUC1
Impaired tactile sensation: PLEKHG4, SACS, DDHD1
Impaired tandem gait: FMR1
Impaired thermal sensitivity: ABCA1, HEXB, ZFHX2
Impaired thrombin-induced platelet aggregation: NBEAL2
Impaired thromboxane A2 agonist-induced platelet aggregation: TBXA2R
Impaired toileting ability: ADGRG1
Impaired visually enhanced vestibulo-ocular reflex: FXN
Impairment level: total impairment of both eyes (disorder): GMDS
Impairment of activities of daily living: ATRX, COL2A1, TRPV4
Impairment of attention: GDNF, SLC6A2, KATNB1, F11R, TSTD1
Impairment of galactose metabolism: GALK1, GALT, SLC2A2
Impairment of urinary concentration: AQP2, AVPR2, KCNJ1, NPHP1, SLC12A1
Impairment, Light Touch Sensation: CSF3, TTPA
Impatience: ESR2, OXTR
